Organism: Mus musculus
Source: TransmiR v3, ChIP-seq

Level 1: binding at a predicted promoter (6):
mmu-mir-136, mmu-mir-432, mmu-mir-434, mmu-mir-5128, mmu-mir-615, mmu-mir-6954

Transcription factor: Plagl1 (pleiomorphic adenoma gene-like 1)
